Organism: Mus musculus
Source: Alliance of Genome Resources curated wild-type expression (part 1 of 2)
Aspect: anatomical structure

Genes expressed here (841):
- Drd4: (TS28, RT-PCR)
- Htr5a: (TS28, RT-PCR)
- Htr3a: (TS28, RT-PCR)
- Dsc2: (TS28, RT-PCR)
- Dmac2l: (TS28, knock-in reporter) PMID:24194600
- Notch2: (TS20, RT-PCR) PMID:14702043; (TS25, RT-PCR) PMID:14702043; 2 more
- Gabbr1: (TS28, RT-PCR)
- Atp5mk: (TS28, knock-in reporter) PMID:24194600
- Junb: (TS28, knock-in reporter) PMID:24194600
- Ptgir: (TS28, RT-PCR)
- Adamts4: (TS28, RT-PCR)
- Emc10: (TS28, knock-in reporter) PMID:24194600
- Ezh2 (enhancer of zeste 2 polycomb repressive complex 2 subunit): (TS28, RT-PCR)
- Kpna2: (TS28, RT-PCR)
- Nt5e: (TS28, RT-PCR)
- Nos1ap: (TS28, knock-in reporter) PMID:24194600
- Furin: (TS28, knock-in reporter) PMID:24194600
- Zfp36l1: (TS28, RT-PCR)
- Itgb1: (TS28, RT-PCR)
- Ghr: (TS28, RT-PCR)
- Tspan11: (TS28, knock-in reporter) PMID:24194600
- Vps39: (TS28, knock-in reporter) PMID:24194600
- Csk (c-src tyrosine kinase): (TS28, knock-in reporter) PMID:24194600
- Hibadh: (TS28, knock-in reporter) PMID:24194600
- Nptn: (TS28, knock-in reporter) PMID:24194600
- Orai1: (TS28, knock-in reporter) PMID:24194600
- Fam13b: (TS28, knock-in reporter) PMID:24194600
- Rab4a: (TS28, knock-in reporter) PMID:24194600
- Tnxb: (TS28, knock-in reporter) PMID:24194600
- Trpc5: (TS28, knock-in reporter) PMID:24194600
- Ltbr: (TS28, RT-PCR)
- Chd4: (TS28, knock-in reporter) PMID:24194600
- Galp: (TS28, knock-in reporter) PMID:24194600
- Apln: (TS28, knock-in reporter) PMID:24194600
- Vav2: (TS28, RT-PCR)
- Usp3 (ubiquitin specific peptidase 3): (TS28, knock-in reporter) PMID:24194600
- Col4a5: (TS28, knock-in reporter) PMID:24194600
- Eno2 (enolase 2, gamma neuronal): (TS28, RT-PCR)
- Clspn: (TS28, knock-in reporter) PMID:24194600
- Rbp4 (retinol binding protein 4, plasma): (TS28, knock-in reporter) PMID:24194600
- Lyn: (TS28, RT-PCR)
- Ptger2: (TS28, RT-PCR)
- Dio1: (TS28, RT-PCR)
- Atp13a2: (TS28, knock-in reporter) PMID:24194600
- Zfp36: (TS28, RT-PCR)
- Gabrp: (TS28, RT-PCR)
- Cfi: (TS28, RT-PCR)
- C8b (complement component 8, beta polypeptide): (TS28, knock-in reporter) PMID:24194600
- Slc23a3: (TS28, RT-PCR)
- Tpsab1: (TS28, RT-PCR)
- Nos1: (TS28, RT-PCR)
- Nr3c1: (TS28, RT-PCR) PMID:30698747
- Abcg8: (TS28, knock-in reporter) PMID:24194600
- Edn1: (TS28, RT-PCR)
- Slc25a13: (TS21, RNA in situ) PMID:10610724
- Scn11a: (TS28, RT-PCR)
- Cd247: (TS28, RT-PCR)
- Tpp1: (TS28, RT-PCR)
- Prss8: (TS28, RT-PCR) PMID:20152175
- Slc26a2: (TS28, RT-PCR)
- Mmp17: (TS28, knock-in reporter); (TS28, RT-PCR)
- Tcaim: (TS28, knock-in reporter) PMID:24194600
- Braf: (TS28, RT-PCR)
- Hccs: (TS28, RT-PCR)
- Vegfb: (TS28, RT-PCR)
- Foxa2 (forkhead box A2): (TS28, RT-PCR) PMID:11809759; (TS20, RNA in situ) PMID:8187630
- Aldoa: (TS28, knock-in reporter) PMID:24194600
- Fstl1: (TS28, knock-in reporter) PMID:24194600
- Tjp1: (TS28, RT-PCR)
- Flt1: (TS28, RT-PCR)
- Samd9l: (TS28, knock-in reporter) PMID:24194600
- H2-DMa (histocompatibility 2, class II, locus DMa): (TS28, RT-PCR)
- Drd3: (TS28, RT-PCR)
- Cdh1: (TS28, RT-PCR)
- Amy: (TS28, RT-PCR)
- Grb2 (growth factor receptor bound protein 2): (TS28, RT-PCR)
- En2: (TS28, RT-PCR)
- Podn: (TS28, knock-in reporter) PMID:24194600
- Notch1: (TS28, RT-PCR); (TS25, RT-PCR) PMID:14702043; 3 more
- Spint2: (TS28, RT-PCR) PMID:20152175
- Dad1: (TS28, RT-PCR)
- Mcl1: (TS28, RT-PCR)
- Pou2af1: (TS28, RT-PCR)
- Ppm1f: (TS28, RT-PCR)
- Onecut1: (TS20, RNA in situ) PMID:9441665; (TS23, immunohistochemistry) PMID:11934848; 1 more
- Ihh: (TS28, RT-PCR)
- Ntn4: (TS28, knock-in reporter) PMID:24194600
- Ccr1l1: (TS28, RT-PCR)
- Cacna1c: (TS28, RT-PCR)
- Ccr5: (TS28, RT-PCR)
- Mea1: (TS28, RT-PCR)
- Clca2: (TS28, RT-PCR)
- Serpinb5: (TS28, RT-PCR)
- Bak1: (TS28, RT-PCR)
- Sox17 (SRY (sex determining region Y)-box 17): (TS24, knock-in reporter) PMID:38862768; (TS21, immunohistochemistry) PMID:39726108; 2 more
- Avpr1a: (TS28, RT-PCR)
- Adam21: (TS28, RT-PCR)
- Cr1l: (TS28, RT-PCR)
- Gcdh: (TS28, RT-PCR)
- Trpc6: (TS28, knock-in reporter) PMID:24194600
- Abcc2: (TS28, knock-in reporter) PMID:24194600
- Ptpro: (TS28, RT-PCR)
- Hoxb5: (TS28, RT-PCR)
- Slc2a4: (TS28, RT-PCR)
- Daam2: (TS28, knock-in reporter) PMID:24194600
- Fbxo7: (TS23, RNA in situ) PMID:21267068
- Trac (T cell receptor alpha constant): (TS28, RT-PCR)
- Psmd5: (TS28, knock-in reporter) PMID:24194600
- Lepr: (TS28, RT-PCR)
- Pde8a: (TS28, knock-in reporter) PMID:24194600
- Dhh: (TS28, RT-PCR)
- Gpr151: (TS28, RT-PCR)
- Mapk3: (TS28, RT-PCR)
- Grm3: (TS28, RT-PCR)
- Cdk13 (cyclin dependent kinase 13): (TS28, knock-in reporter) PMID:31440507
- Adora1: (TS28, RT-PCR)
- Htr2a: (TS28, RT-PCR)
- Tnpo2 (transportin 2 (importin 3, karyopherin beta 2b)): (TS28, knock-in reporter) PMID:24194600
- Cd40: (TS28, RT-PCR)
- Kcnab2: (TS28, RT-PCR)
- Mapre1: (TS28, RT-PCR)
- Adcy3: (TS28, RT-PCR)
- Itgb2: (TS28, RT-PCR)
- Taf6: (TS28, knock-in reporter) PMID:24194600
- Mmp16: (TS28, RT-PCR); (TS28, knock-in reporter) PMID:24194600
- Zhx3 (zinc fingers and homeoboxes 3): (TS28, knock-in reporter) PMID:24194600
- Abca3: (TS28, knock-in reporter) PMID:24194600
- Mtmr2: (TS28, RT-PCR)
- Tubb2a (tubulin, beta 2A class IIA): (TS28, RT-PCR)
- Angptl3: (TS28, knock-in reporter) PMID:24194600
- Tor1aip1: (TS28, knock-in reporter) PMID:24194600
- Ptpn11: (TS28, RT-PCR)
- Sort1: (TS28, knock-in reporter) PMID:24194600
- Rabl6: (TS28, knock-in reporter) PMID:24194600
- Ikzf5: (TS28, knock-in reporter) PMID:24194600
- Acta1 (actin alpha 1, skeletal muscle): (TS28, RT-PCR)
- Uchl1 (ubiquitin carboxy-terminal hydrolase L1): (TS28, RT-PCR)
- St8sia1: (TS28, RT-PCR)
- Oprk1: (TS28, RT-PCR)
- Mag: (TS28, RT-PCR)
- Rida: (TS28, RT-PCR)
- Cybb: (TS28, RT-PCR)
- Clgn: (TS28, RT-PCR)
- Gpr20: (TS28, knock-in reporter) PMID:24194600
- Notch4: (TS27, RT-PCR) PMID:14702043; (TS28, RT-PCR)
- Pdzd8: (TS28, knock-in reporter) PMID:24194600
- Sox9: (TS27, immunohistochemistry) PMID:39726108; (TS21, immunohistochemistry) PMID:39726108; 1 more
- Apc: (TS28, RT-PCR)
- Pon1: (TS28, RT-PCR)
- Htr2b: (TS28, RT-PCR)
- Prkab1: (TS28, knock-in reporter) PMID:24194600
- Gnai1: (TS28, knock-in reporter) PMID:24194600
- Ilk: (TS28, RT-PCR)
- Anapc13: (TS28, knock-in reporter) PMID:24194600
- Prkch: (TS28, RT-PCR)
- Tent4a: (TS28, knock-in reporter) PMID:24194600
- Lmbr1l: (TS28, RT-PCR)
- Fadd: (TS28, RT-PCR)
- Cd4 (CD4 antigen): (TS28, RT-PCR)
- Mcam: (TS28, knock-in reporter) PMID:24194600
- Psap: (TS28, RT-PCR)
- Bcl2: (TS28, RT-PCR)
- Mmgt2: (TS28, knock-in reporter) PMID:24194600
- Stat1: (TS28, RT-PCR)
- Cck: (TS28, knock-in reporter) PMID:24194600; (TS28, RT-PCR)
- Prss3b: (TS28, knock-in reporter) PMID:24194600
- Ctnnb1: (TS28, RT-PCR)
- Trbv14: (TS28, RT-PCR)
- Kras: (TS28, RT-PCR)
- Slc11a1: (TS28, RT-PCR)
- Vps9d1: (TS28, knock-in reporter) PMID:24194600
- Ms4a1 (membrane-spanning 4-domains, subfamily A, member 1): (TS28, RT-PCR)
- Lgals3bp (lectin, galactoside-binding, soluble, 3 binding protein): (TS28, RT-PCR)
- Usp10: (TS28, RT-PCR)
- Fbp2: (TS28, RT-PCR)
- Grk5: (TS28, RT-PCR)
- Chrna2: (TS28, RT-PCR)
- Abcb1a: (TS28, RT-PCR)
- Phpt1 (phosphohistidine phosphatase 1): (TS28, knock-in reporter) PMID:24194600
- Mitf: (TS28, RT-PCR)
- Sem1: (TS28, RT-PCR)
- Lep: (TS28, RT-PCR)
- Scn9a: (TS28, RT-PCR)
- Prkar1b: (TS28, RT-PCR)
- Iws1 (IWS1, SUPT6 interacting protein): (TS28, immunohistochemistry) PMID:30208029
- Cdc42: (TS28, RT-PCR); (TS28, knock-in reporter) PMID:24194600
- H2-D1: (TS28, RT-PCR)
- Hspa1l: (TS28, RT-PCR)
- Grid1: (TS28, RT-PCR)
- Xrcc1: (TS28, RT-PCR)
- Sstr3: (TS28, RT-PCR)
- Cd44: (TS28, RT-PCR)
- Abi1: (TS28, RT-PCR)
- Tgfa: (TS28, RT-PCR)
- Nr1d1: (TS28, knock-in reporter) PMID:24194600
- Klk1b4: (TS28, RT-PCR)
- Fzd8: (TS28, RT-PCR)
- Rras: (TS28, RT-PCR)
- Zrsr2: (TS28, RT-PCR)
- Otud4: (TS28, knock-in reporter) PMID:24194600
- Rad21: (TS28, RT-PCR)
- Src: (TS28, RT-PCR)
- Alg14: (TS28, knock-in reporter) PMID:24194600
- Frmd4b: (TS28, knock-in reporter) PMID:24194600
- Cxcr3: (TS28, RT-PCR)
- Akt1: (TS28, RT-PCR)
- Nsd3: (TS28, knock-in reporter) PMID:24194600
- Abca1: (TS28, knock-in reporter) PMID:24194600
- Ccr4: (TS28, RT-PCR)
- Tubb5: (TS28, RT-PCR)
- Pon3: (TS28, RT-PCR)
- Lats2: (TS28, RT-PCR)
- Cspg4: (TS28, knock-in reporter) PMID:24194600
- Stambp: (TS28, knock-in reporter) PMID:24194600
- Casp2: (TS28, RT-PCR)
- Gosr2: (TS28, knock-in reporter) PMID:24194600
- Dbn1 (drebrin 1): (TS28, knock-in reporter) PMID:24194600
- Tgfbr1: (TS28, RT-PCR)
- Rnf186: (TS28, knock-in reporter) PMID:24194600
- Gdnf (glial cell line derived neurotrophic factor): (TS28, RT-PCR)
- Itga3: (TS28, RT-PCR)
- Rpsa: (TS28, RT-PCR)
- Atp2a2: (TS28, knock-in reporter) PMID:24194600
- Klhdc2 (kelch domain containing 2): (TS28, knock-in reporter) PMID:24194600
- Pcp4l1: (TS28, knock-in reporter) PMID:24194600
- Fzd6: (TS28, RT-PCR)
- Pcnx3 (pecanex homolog 3): (TS28, knock-in reporter) PMID:24194600
- Fasl: (TS28, RT-PCR)
- Epn3: (TS28, knock-in reporter) PMID:24194600
- Mapk1 (mitogen-activated protein kinase 1): (TS28, RT-PCR)
- D1Pas1: (TS28, knock-in reporter) PMID:24194600
- Ccnd2: (TS28, RT-PCR)
- P2rx4: (TS28, knock-in reporter) PMID:24194600
- Naip1: (TS28, RT-PCR)
- Tmprss13: (TS28, RT-PCR)
- Eif4h: (TS28, knock-in reporter) PMID:24194600
- Itch: (TS28, knock-in reporter) PMID:24194600
- Mlh1: (TS28, knock-in reporter) PMID:24194600
- Cacnb3: (TS28, RT-PCR)
- Adcy7: (TS28, RT-PCR)
- Drd5: (TS28, RT-PCR)
- Ctsc: (TS28, RT-PCR)
- Rnase1: (TS28, RT-PCR)
- Rln3 (relaxin 3): (TS28, knock-in reporter) PMID:24194600
- Tomm6: (TS28, knock-in reporter) PMID:24194600
- Slc1a1: (TS28, RT-PCR)
- Jag2: (TS20, RT-PCR) PMID:14702043; (TS27, RT-PCR) PMID:14702043; 1 more
- Cidec: (TS28, RT-PCR)
- Foxf1 (forkhead box F1): (TS26, RT-PCR) PMID:11809759; (TS23, knock-in reporter) PMID:11809759; 4 more
- Gpr65: (TS28, RT-PCR)
- Bcl2l2: (TS28, RT-PCR)
- Erap1: (TS28, RT-PCR)
- Esrra: (TS28, RT-PCR)
- Cxcl12: (TS28, RT-PCR)
- Ankib1: (TS28, knock-in reporter) PMID:24194600
- Col4a1: (TS28, RT-PCR)
- Opn1sw: (TS28, RT-PCR)
- Mnat1: (TS28, RT-PCR)
- Tyms: (TS28, knock-in reporter) PMID:24194600
- AI837181: (TS28, knock-in reporter) PMID:24194600
- Rnf10: (TS28, knock-in reporter) PMID:24194600
- Adora2a: (TS28, RT-PCR)
- Bcar1: (TS28, RT-PCR)
- Ube2h (ubiquitin-conjugating enzyme E2H): (TS28, RT-PCR)
- Pdgfa: (TS28, RT-PCR)
- Trp53: (TS28, RT-PCR); (TS28, knock-in reporter) PMID:24194600
- Gad2: (TS28, RT-PCR)
- Egln3: (TS28, knock-in reporter) PMID:24194600
- Zscan21: (TS28, knock-in reporter) PMID:24194600
- Wbp1l: (TS28, knock-in reporter) PMID:24194600
- Tbxa2r: (TS28, RT-PCR)
- Pigq: (TS28, knock-in reporter) PMID:24194600
- Slc9a6: (TS28, RT-PCR)
- Ptger1: (TS28, RT-PCR)
- Pde4dip: (TS28, knock-in reporter) PMID:24194600
- Sox8: (TS28, RT-PCR)
- Erbb2: (TS28, RT-PCR)
- Slc1a2: (TS28, RT-PCR)
- Prss12: (TS28, RT-PCR)
- Gnao1: (TS28, knock-in reporter) PMID:24194600
- Nbr1: (TS28, knock-in reporter) PMID:24194600
- Ikzf3: (TS28, knock-in reporter) PMID:24194600
- Scg3: (TS28, RT-PCR)
- Adh5: (TS28, knock-in reporter) PMID:24194600
- Erbb3: (TS28, RT-PCR)
- Atn1: (TS28, knock-in reporter) PMID:24194600
- Camk2b: (TS28, RT-PCR)
- Bcl6: (TS28, RT-PCR)
- Atf3: (TS28, RT-PCR); (TS28, knock-in reporter) PMID:24194600
- Ccr2: (TS28, RT-PCR)
- Igf2 (insulin-like growth factor 2): (TS28, RT-PCR)
- Hes1 (hes family bHLH transcription factor 1): (TS25, RT-PCR) PMID:14702043; (TS27, RT-PCR) PMID:14702043; 3 more
- Tnfrsf1a: (TS28, knock-in reporter) PMID:24194600
- Lrrfip1: (TS28, knock-in reporter) PMID:24194600
- Usp22: (TS28, knock-in reporter) PMID:24194600
- Ctcf: (TS28, RT-PCR)
- Pkd1: (TS28, knock-in reporter) PMID:24194600; (TS28, knock-in reporter) PMID:11593033
- Vip: (TS28, RT-PCR)
- Hbb-bh2: (TS28, knock-in reporter) PMID:24194600
- Chic2: (TS28, knock-in reporter) PMID:24194600
- Bmp4 (bone morphogenetic protein 4): (TS28, knock-in reporter) PMID:24194600
- Sirt3: (TS28, knock-in reporter) PMID:24194600
- Map3k1: (TS28, RT-PCR)
- Brca1: (TS28, RT-PCR)
- Casp12: (TS28, RT-PCR)
- Cd79b: (TS28, RT-PCR)
- Igfbp7: (TS28, knock-in reporter) PMID:24194600; (TS28, RT-PCR)
- Vps35 (VPS35 retromer complex component): (TS28, RT-PCR)
- Sorl1 (sortilin-related receptor, LDLR class A repeats-containing): (TS28, knock-in reporter) PMID:24194600
- B3gnt3: (TS28, RT-PCR)
- Dst: (TS28, knock-in reporter) PMID:24194600
- Pmepa1: (TS28, knock-in reporter) PMID:24194600
- Ints12: (TS28, knock-in reporter) PMID:24194600
- Ccnd1: (TS28, RT-PCR)
- Esr1: (TS28, RT-PCR)
- Bcl2l1: (TS28, RT-PCR)
- Polr1a: (TS28, knock-in reporter) PMID:24194600
- Cttn: (TS28, knock-in reporter) PMID:24194600
- Htr4: (TS28, RT-PCR)
- Sdc4: (TS28, knock-in reporter) PMID:24194600
- Acsl5: (TS28, knock-in reporter) PMID:24194600
- Prkab2: (TS28, knock-in reporter) PMID:24194600
- Snx27: (TS28, knock-in reporter) PMID:24194600
- Abcb10: (TS21, RNA in situ) PMID:10835348
- Limk1: (TS28, RT-PCR)
- Flot2: (TS28, RT-PCR)
- Stat5b: (TS28, RT-PCR)
- Kcnb1: (TS28, knock-in reporter) PMID:24194600
- Hsph1: (TS28, RT-PCR)
- Lifr: (TS28, knock-in reporter) PMID:24194600
- Ginm1: (TS28, knock-in reporter) PMID:24194600
- Psen1: (TS28, RT-PCR)
- Tec: (TS26, RNA in situ) PMID:9419413
- Adgrf5: (TS28, RT-PCR) PMID:22837050
- Ngf: (TS28, RT-PCR)
- Wnt7a: (TS28, RT-PCR)
- Septin5: (TS28, knock-in reporter) PMID:24194600
- H2-DMb1: (TS28, RT-PCR)
- Boc: (TS28, knock-in reporter) PMID:24194600
- Frzb (frizzled-related protein): (TS28, RT-PCR)
- Sik1: (TS28, knock-in reporter) PMID:24194600
- Cul4a: (TS28, knock-in reporter) PMID:24194600
- Eci2 (enoyl-Coenzyme A delta isomerase 2): (TS28, knock-in reporter) PMID:24194600
- Prkd1: (TS28, RT-PCR)
- Fgfr1: (TS28, RT-PCR)
- Gck (glucokinase): (TS28, RT-PCR)
- Prdx3: (TS28, RT-PCR)
- Cfap69: (TS28, knock-in reporter) PMID:24194600
- Pcx: (TS28, knock-in reporter) PMID:24194600
- Slc18a1 (solute carrier family 18 (vesicular monoamine), member 1): (TS28, RT-PCR)
- Pde1b: (TS28, RT-PCR)
- Cd7: (TS28, RT-PCR)
- Hspg2: (TS28, RT-PCR)
- Pmpcb: (TS28, knock-in reporter) PMID:24194600
- Adgre5: (TS28, RT-PCR)
- Fzd1: (TS28, RT-PCR)
- Ccnt2: (TS28, knock-in reporter) PMID:24194600
- Ncbp3: (TS28, knock-in reporter) PMID:24194600
- Mob2: (TS28, knock-in reporter) PMID:24194600
- Pink1: (TS28, knock-in reporter) PMID:24194600
- Adrb1: (TS28, RT-PCR)
- Parp12: (TS28, knock-in reporter) PMID:24194600
- Grik5: (TS28, RT-PCR); (TS28, knock-in reporter)
- Adcy5: (TS28, RT-PCR)
- Axl: (TS28, knock-in reporter); (TS28, RT-PCR)
- Cib1: (TS28, knock-in reporter) PMID:24194600
- Tff3: (TS28, RT-PCR)
- Fpgs: (TS28, RT-PCR)
- Tank: (TS28, RT-PCR)
- Grm8: (TS28, RT-PCR)
- Eps8l2: (TS28, knock-in reporter) PMID:24194600
- Rgl2: (TS28, RT-PCR)
- Spint1: (TS28, RT-PCR) PMID:20152175
- Cd53: (TS28, RT-PCR)
- Hbq1a (hemoglobin, theta 1A): (TS28, knock-in reporter) PMID:24194600
- Atp8a1: (TS28, RT-PCR)
- Nub1: (TS28, knock-in reporter) PMID:24194600
- Wnt11: (TS28, RT-PCR)
- Gpr19: (TS28, RT-PCR)
- Wnt5a (WNT family member 5A): (TS28, RT-PCR)
- Fnta: (TS28, RT-PCR)
- Sema5a: (TS28, RT-PCR)
- Mme: (TS28, RT-PCR)
- Spata6: (TS28, knock-in reporter) PMID:24194600
- Htr7: (TS28, RT-PCR)
- Ptk2: (TS28, RT-PCR)
- Cnr2 (cannabinoid receptor 2): (TS28, RT-PCR)
- Stat3: (TS28, RT-PCR)
- Lpp: (TS28, knock-in reporter) PMID:24194600
- Dnajc2: (TS28, RT-PCR)
- Irf9: (TS28, RT-PCR)
- Nos3: (TS28, RT-PCR)
- F8: (TS28, RT-PCR)
- Arap1: (TS28, knock-in reporter) PMID:24194600
- Gad1: (TS28, RT-PCR)
- Ccndbp1: (TS28, RT-PCR)
- Adgrg7: (TS28, knock-in reporter) PMID:24194600
- Srprb: (TS28, knock-in reporter) PMID:24194600
- Ethe1: (TS28, knock-in reporter) PMID:24194600
- Itga7: (TS28, RT-PCR)
- Ccna2: (TS28, RT-PCR)
- Anxa5 (annexin A5): (TS28, RT-PCR)
- Capn5: (TS28, RT-PCR)
- Socs1: (TS28, knock-in reporter) PMID:24194600
- Rbms1: (TS28, knock-in reporter) PMID:24194600
- Zfp354a: (TS28, RT-PCR)
- Xiap (X-linked inhibitor of apoptosis): (TS28, RT-PCR)
- Pdia3: (TS28, RT-PCR)
- Sqle (squalene epoxidase): (TS28, RT-PCR)
- Kpna1: (TS28, RT-PCR)
- Sstr2: (TS28, RT-PCR)
- Efs: (TS28, RT-PCR)
- Cnbp: (TS28, RT-PCR)
- Hspa5: (TS28, RT-PCR)
- Thbs4: (TS28, RT-PCR)
- Ace: (TS28, RT-PCR)
- Il33 (interleukin 33): (TS28, knock-in reporter) PMID:24194600
- Shh: (TS28, knock-in reporter) PMID:24194600
- Ube3c: (TS28, knock-in reporter) PMID:24194600
- Glrp1 (glutamine repeat protein 1): (TS28, RT-PCR)
- Axin2: (TS28, knock-in reporter) PMID:24194600
- Ccrl2: (TS28, RT-PCR)

Structure: gallbladder
Identifier: EMAPA:17202
Parent terms: part of liver and biliary system
Child terms with annotated genes: gallbladder epithelium (6); gallbladder lamina propria (1); gallbladder smooth muscle (4)
